79 min post first-cleavage Ce
Caenorhabditis elegans, WormBase development annotations

The time period encompassing the 79th minute post first cleavage at 20 Centigrade with respect to Sulston's lineage tree.

Identifier: WBls:0000190
Parent terms: is a occurrent; is a C. elegans life stage occurring during blastula embryo; part of blastula embryo Ce

Genes expressed at this stage (1):
- ref-1 (Regulator of fusion ref-1): WBPaper00040986
